# lamin binding

Organism: Danio rerio
Source: Gene Ontology annotations
Aspect: molecular function
Evidence codes: IBA biological aspect of ancestor

Binding to lamin; any of a group of intermediate-filament proteins that form the fibrous matrix on the inner surface of the nuclear envelope.

Genes annotated directly (1):
- narf (nuclear prelamin A recognition factor): enables, IBA

Identifier: GO:0005521
Parent terms: is a protein binding
